base-excision repair
Xenopus laevis, Gene Ontology annotations

In base excision repair, an altered base is removed by a DNA glycosylase enzyme, followed by excision of the resulting sugar phosphate. The small gap left in the DNA helix is filled in by the sequential action of DNA polymerase and DNA ligase.

Identifier: GO:0006284
Synonyms: BER
Parent terms: is a DNA repair
Child terms with annotated genes: base-excision repair, AP site formation (1)
Aspect: biological process
Evidence codes: IDA direct assay; IEA electronic annotation; ISS sequence or structural similarity

Genes annotated directly (2):
- fen1.L (flap structure-specific endonuclease 1 L homeolog): acts upstream of or within, IDA PMID:9535864; IEA
- fen1.S (flap structure-specific endonuclease 1 S homeolog): acts upstream of or within, ISS; IEA

Genes annotated directly: acts upstream of or within, IEA (10):
- mbd4.L (methyl-CpG binding domain 4, DNA glycosylase L homeolog)
- mpg.L (N-methylpurine DNA glycosylase L homeolog)
- mutyh.L (mutY DNA glycosylase L homeolog)
- neil2.L (nei-like DNA glycosylase 2 L homeolog)
- neil3.L (nei-like DNA glycosylase 3 L homeolog)
- ogg1.L (8-oxoguanine DNA glycosylase L homeolog)
- smug1.L (single-strand-selective monofunctional uracil-DNA glycosylase 1 L homeolog)
- tdg.S (thymine DNA glycosylase S homeolog)
- ung.L (uracil DNA glycosylase L homeolog)
- xrcc1.L (X-ray repair complementing defective repair in Chinese hamster cells 1 L homeolog)

Genes annotated directly: acts upstream of or within, ISS (5):
- dna2.S (DNA replication helicase/nuclease 2 S homeolog)
- polb.S (polymerase (DNA directed), beta S homeolog)
- rpa2.L (replication protein A2 L homeolog)
- rpa2.S (replication protein A2 S homeolog)
- usp47.L (ubiquitin specific peptidase 47 L homeolog)
